Organism: Bos taurus
Source: Gene Ontology annotations
Aspect: biological process
Evidence codes: IBA biological aspect of ancestor; IEA electronic annotation

Genes annotated directly (1):
- ARC (activity regulated cytoskeleton associated protein): involved in, IBA

Genes annotated directly: involved in, IEA (4):
- AGER (advanced glycosylation end-product specific receptor)
- CYP46A1 (cytochrome P450 family 46 subfamily A member 1)
- GSK3B (glycogen synthase kinase 3 beta)
- YTHDF1 (YTH N6-methyladenosine RNA binding protein F1)

Further genes annotated to more specific terms (12):
RELN, ADCY1, LGMN, APOE, FXR1, ABL1, EPHB2, MME, EPHA4, C17H22orf39, PTN, AKAP5

GO term: regulation of long-term synaptic potentiation
Any process that modulates the frequency, rate or extent of long-term synaptic potentiation.
Identifier: GO:1900271
Parent terms: is a regulation of synaptic plasticity
Regulates: regulates long-term synaptic potentiation
Child terms with annotated genes: negative regulation of long-term synaptic potentiation (7); positive regulation of long-term synaptic potentiation (6)
